Charcot-Marie-Tooth disease recessive intermediate A
Drosophila melanogaster, Alliance of Genome Resources disease annotations

A Charcot-Marie-Tooth disease intermediate type that has material basis in homozygous mutation in the GDAP1 gene on chromosome 8q21.

Identifier: DOID:0110201
Synonyms: autosomal recessive intermediate Charcot-Marie-Tooth disease type A; Charcot-Marie-Tooth neuropathy, recessive intermediate A; CMTRIA; RI-CMTA
Parent terms: is a Charcot-Marie-Tooth disease intermediate type; is a autosomal recessive disease
Evidence codes: IEA electronic annotation

Associated genes (1):
- Gdap1 (Gdap1): implicated via orthology, IEA based on GDAP1 (Hsa)
